Organism: Homo sapiens
Source: MSigDB 2026.2.Hs, GO biological process

Members (1489):
AAMP, ABCC1, ABCC8, ABI1, ABI2, ABI3, ABL1, ABL2, ACAP3, ACE, ACKR2, ACKR3, ACKR4, ACTA2, ACTG1, ACTN4, ACVR1, ACVR1B, ACVR1C, ACVR2B, ACVRL1, ADAM10, ADAM15, ADAM17, ADAM8,
ADAM9, ADAMTS1, ADAMTS12, ADAMTS9, ADARB1, ADAT2, ADAT3, ADD2, ADGRA2, ADGRB1, ADGRE2, ADGRG1, ADGRG3, ADGRL3, ADIPOQ, ADIPOR1, ADORA3, ADRA2A, ADTRP, AFDN, AGER, AGO2, AGR2, AGT, AGTR1,
AGTR2, AIF1, AIMP1, AIRE, AKAP12, AKIRIN1, AKT1, AKT2, AKT3, ALOX15B, ALOX5, AMOT, AMOTL1, AMOTL2, ANG, ANGPT1, ANGPT2, ANGPT4, ANGPTL3, ANKRD22, ANKS1A, ANLN, ANO6, ANXA1, ANXA3,
APC, APC2, APELA, APOD, APOE, APOH, APP, APPL1, APPL2, ARF4, ARF6, ARHGAP24, ARHGAP35, ARHGAP4, ARHGDIB, ARHGEF16, ARHGEF2, ARHGEF39, ARHGEF7, ARID2, ARID4A, ARID4B, ARL13B, ARPC5, ARPC5L,
ARPIN, ARRB2, ARSB, ARTN, ASAP3, ASB2, ASCL2, ASTN1, ASTN2, ATM, ATN1, ATOH8, ATP1B2, ATP2B4, ATP5F1A, ATP5F1B, AUTS2, AVL9, AXL, AZU1, BAG4, BAIAP2, BAMBI, BCAR1, BCAS3,
BCL11B, BCR, BDKRB1, BEX4, BIN2, BMP10, BMP2, BMP4, BMP5, BMP7, BMPER, BMPR1A, BMPR2, BRAT1, BRMS1, BRMS1L, BSG, BST1, BST2, BTG1, C1QBP, C3, C3AR1, C5, C5AR1,
C5AR2, CADM1, CALCA, CALR, CAMK1D, CAMK2A, CAMK2B, CAMSAP3, CAPN7, CARD10, CARMIL1, CARMIL2, CARMIL3, CASP8, CASS4, CAV1, CBLL1, CCAR1, CCDC88A, CCK, CCL1, CCL11, CCL13, CCL14, CCL15,
CCL16, CCL17, CCL18, CCL19, CCL2, CCL20, CCL21, CCL22, CCL23, CCL24, CCL25, CCL26, CCL27, CCL28, CCL3, CCL3L3, CCL4, CCL4L2, CCL5, CCL7, CCL8, CCN1, CCN3, CCN4, CCR1,
CCR10, CCR2, CCR3, CCR4, CCR5, CCR6, CCR7, CCR8, CCR9, CCRL2, CD151, CD177, CD200, CD200R1, CD209, CD24, CD248, CD2AP, CD300A, CD300H, CD34, CD4, CD40, CD44, CD47,
CD63, CD69, CD74, CD81, CD9, CD99, CDC42, CDC42BPA, CDC42BPB, CDH1, CDH10, CDH11, CDH12, CDH13, CDH15, CDH17, CDH18, CDH19, CDH2, CDH20, CDH22, CDH23, CDH24, CDH26, CDH3,
CDH4, CDH5, CDH6, CDH7, CDH8, CDH9, CDHR3, CDK1, CDK5, CDK5R1, CDKL5, CEACAM1, CEACAM6, CELSR1, CEMIP, CEND1, CENPV, CEP43, CEP85, CEP85L, CER1, CERS2, CGA, CH25H, CHGA,
CHRD, CHST2, CHST4, CIB1, CITED2, CKLF, CLASP1, CLASP2, CLDN1, CLDN19, CLDN3, CLDN4, CLDN5, CLEC14A, CLEC7A, CLIC4, CLN3, CMKLR1, CMTM1, COL1A1, COL3A1, COL5A1, CORO1A, CORO1B, CORO1C,
CORO7, CORT, CPNE3, CRB2, CREB3, CRIPTO, CRK, CRKL, CRTAM, CSF1, CSF1R, CSF2, CSNK2B, CTNNA1, CTNNA2, CTNNA3, CTNND1, CTSG, CTSH, CUL3, CUL5, CX3CL1, CX3CR1, CXADR, CXCL1,
CXCL10, CXCL11, CXCL12, CXCL13, CXCL14, CXCL16, CXCL17, CXCL2, CXCL3, CXCL5, CXCL6, CXCL8, CXCL9, CXCR1, CXCR2, CXCR3, CXCR4, CXCR5, CXCR6, CYGB, CYP1B1, CYP7B1, CYRIB, DAAM2, DAB1,
DAB2, DAB2IP, DACH1, DAG1, DAPK2, DAPK3, DCC, DCDC2, DCHS1, DCN, DCX, DDIT3, DDIT4, DDR1, DDR2, DDRGK1, DDT, DEFA1, DEFA1B, DEFA4, DEFB103A, DEFB103B, DEFB104A, DEFB104B, DEFB109B,
DEFB110, DEFB114, DEFB124, DEFB130A, DEFB130B, DEFB131A, DEFB133, DEFB4A, DEPDC1B, DGKZ, DISC1, DIXDC1, DLC1, DLG5, DLL4, DMTN, DNAAF4, DNAI3, DNAJA4, DNER, DNM1L, DOCK1, DOCK10, DOCK2, DOCK4,
DOCK5, DOCK7, DOCK8, DPEP1, DPP4, DPYSL3, DRD1, DRD2, DSG3, DSG4, DUSP1, DUSP10, DUSP22, DUSP3, EDN1, EDN2, EDN3, EDNRA, EDNRB, EFHC1, EFNA1, EFNB2, EFS, EGF, EGFR,
EGR3, EHD4, ELANE, ELMO1, ELMO2, ELMO3, ELP3, ELP5, ELP6, EMC10, EMILIN1, EMILIN2, EMP2, ENG, ENPEP, ENPP2, EOMES, EPB41L4B, EPHA1, EPHA2, EPHA3, EPHA4, EPHA8, EPHB1, EPHB2,
EPHB3, EPHB4, EPPK1, EPS8, ERBB4, ETS1, EVL, EZH2, F10, F11R, F2R, F2RL1, F3, F7, FADD, FAM107A, FAM110C, FAM89B, FAP, FAT1, FAT2, FAT3, FBLN1, FBN2, FBXO5,
FER, FERMT1, FERMT2, FERMT3, FFAR2, FGF1, FGF10, FGF13, FGF16, FGF17, FGF18, FGF19, FGF2, FGF20, FGF21, FGF22, FGF23, FGF3, FGF4, FGF5, FGF6, FGF7, FGF8, FGF9, FGFBP1,
FGFR1, FGFR4, FGR, FIGNL2, FLNA, FLRT3, FLT1, FLT3, FLT4, FMN2, FMNL1, FMNL2, FMNL3, FN1, FOLR1, FOXB1, FOXC1, FOXC2, FOXE1, FOXJ1, FOXN1, FOXO3, FOXO4, FOXP1, FPR2,
FRMD5, FSCN1, FSCN2, FSCN3, FSHB, FSTL1, FUT1, FUT3, FUT4, FUT7, FUT9, FUZ, FYN, FZD4, GAB1, GADD45A, GAS6, GATA2, GATA3, GBF1, GCNT1, GCNT2, GCSAM, GCSAML, GDF15,
GDF2, GDNF, GFAP, GFRA1, GFUS, GIPC1, GJA1, GLI1, GLIPR2, GLUL, GNA12, GNA14, GNAI1, GNAI2, GOLPH3, GP2, GPC1, GPC2, GPC3, GPC4, GPC5, GPC6, GPER1, GPI, GPLD1,
GPM6A, GPNMB, GPR15, GPR15LG, GPR161, GPR183, GPR25, GPR35, GRAPL, GRB7, GREM1, GRN, GSK3B, GSTP1, GTPBP4, HACE1, HAS1, HAS2, HBEGF, HCK, HDAC1, HDAC2, HDAC5, HDAC6, HDAC7,
HDAC9, HEXB, HGF, HIF1A, HMGB1, HMGB2, HMOX1, HOXA7, HOXB9, HPSE, HRAS, HRG, HSD3B7, HSP90AA1, HSPA5, HSPA8, HSPB1, HTN1, HTR2B, HTR6, HYAL2, ICAM1, ICAM2, ID1, IDH2,
IFITM1, IFNG, IGF1, IGF1R, IGFBP3, IGFBP5, IGFBP6, IGSF10, IGSF8, IL10, IL12A, IL12B, IL16, IL17A, IL17RA, IL17RC, IL1B, IL23A, IL24, IL27RA, IL33, IL34, IL4, IL6, IL6R,
ING1, ING2, INS, INSL3, INSR, IQGAP1, IQSEC1, IRAK4, ITGA1, ITGA11, ITGA2, ITGA2B, ITGA3, ITGA4, ITGA5, ITGA6, ITGA7, ITGAL, ITGAV, ITGAX, ITGB1, ITGB1BP1, ITGB2, ITGB3, ITGB4,
ITGB5, ITGB6, ITGB7, ITGB8, ITGBL1, JAG1, JAGN1, JAK2, JAM2, JAM3, JAML, JCAD, JUP, KANK1, KANK2, KCTD13, KDR, KIAA0319, KIAA0319L, KIF14, KIF20B, KIF26A, KIF2A, KIT, KLF4,
KLRC4-KLRK1, KLRK1, KNSTRN, KRIT1, KRT16, KRT2, KRT5, KRT6A, KRT6B, L1CAM, LAMA1, LAMA2, LAMA3, LAMA4, LAMA5, LAMB1, LAMC1, LAMC2, LCK, LCN2, LCP1, LDB1, LDB2, LDLRAD4, LEF1,
LEP, LGALS3, LGALS8, LGALS9, LGALS9B, LGALS9C, LGMN, LGR6, LHX1, LHX6, LIMA1, LIMCH1, LMNA, LMO4, LOXL2, LPAR1, LRCH1, LRG1, LRP1, LRP12, LRP8, LRRC15, LRRK2, LYN, LYST,
LYVE1, MACF1, MACIR, MADCAM1, MAGI2, MAP1B, MAP2K1, MAP2K3, MAP2K5, MAP3K7, MAP4K4, MAPK1, MAPK15, MAPK3, MAPRE1, MAPRE2, MARK1, MARK2, MARVELD3, MAS1, MAZ, MBOAT7, MCAM, MCC, MCTP1,
MCU, MDGA1, MDK, MDM2, MEAK7, MECP2, MEF2C, MEGF10, MEGF8, MEOX2, MERTK, MESP1, MEST, MET, MGAT3, MGAT5, MIA3, MICALL1, MICOS10-NBL1, MIEN1, MIF, MIIP, MINK1, MIR1-1, MIR101-1,
MIR10A, MIR10B, MIR126, MIR128-1, MIR129-1, MIR1290, MIR1298, MIR130A, MIR132, MIR133A1, MIR133B, MIR135B, MIR137, MIR138-1, MIR140, MIR143, MIR145, MIR146A, MIR149, MIR150, MIR151A, MIR152, MIR15A, MIR15B, MIR16-1,
MIR181A2, MIR181B1, MIR181D, MIR182, MIR185, MIR1908, MIR193A, MIR196A1, MIR199A1, MIR19A, MIR19B1, MIR200A, MIR200B, MIR200C, MIR204, MIR205, MIR206, MIR208A, MIR20A, MIR21, MIR210, MIR212, MIR214, MIR218-1, MIR22,
MIR221, MIR222, MIR223, MIR224, MIR2355, MIR23A, MIR24-1, MIR26A1, MIR27A, MIR27B, MIR296, MIR29A, MIR29B1, MIR29C, MIR302C, MIR30A, MIR30C2, MIR31, MIR3173, MIR320A, MIR329-1, MIR335, MIR338, MIR342, MIR34A,
MIR361, MIR362, MIR376C, MIR379, MIR410, MIR424, MIR448, MIR449A, MIR451A, MIR483, MIR487B, MIR491, MIR492, MIR493, MIR494, MIR495, MIR497, MIR499A, MIR503, MIR505, MIR519D, MIR520D, MIR543, MIR551A, MIR588,
MIR590, MIR638, MIR640, MIR665, MIR711, MIR885, MIR892B, MIR9-1, MIR92A1, MIR92B, MIR93, MIR939, MIRLET7A1, MIRLET7B, MIRLET7F1, MIRLET7G, MISP, MITF, MMP12, MMP14, MMP2, MMP7, MMP9, MMRN2, MNMIP1,
MOSPD2, MPP1, MRGPRX1, MRGPRX2, MRTFA, MSMP, MSN, MST1R, MSTN, MTA2, MTOR, MTUS1, MYADM, MYCNOS, MYH9, MYLK, MYO18A, MYO1C, MYO1F, MYO1G, MYOC, MYOCD, NANOS1, NARS1, NAV1,
NAV3, NBL1, NCK1, NCK2, NCKAP1, NCKAP1L, NDE1, NDEL1, NDNF, NDRG4, NEDD9, NEO1, NEXMIF, NEXN, NF1, NF2, NFATC2, NFE2L2, NGFR, NINJ1, NIPBL, NKD1, NKX2-1, NODAL, NOG,
NOS3, NOTCH1, NOX1, NR2F2, NR4A1, NR4A2, NR4A3, NRCAM, NRP1, NRP2, NRTN, NSMF, NTF3, NTN1, NTN4, NTNG1, NTNG2, NTRK2, NTRK3, NUMB, NUS1, OCIAD2, OCLN, OGDH, OGT,
OPHN1, OR51E2, OXSR1, P2RX4, P2RY1, P2RY12, P4HB, PACSIN2, PADI2, PAFAH1B1, PAK1, PAK2, PAK3, PAK4, PAK5, PALLD, PARD6B, PARP9, PARVA, PATZ1, PAXIP1, PDCD10, PDCD6, PDE4B, PDGFA,
PDGFB, PDGFC, PDGFD, PDGFRA, PDGFRB, PDLIM1, PDPK1, PDPN, PEAK1, PECAM1, PERP, PEX13, PF4, PF4V1, PFN1, PFN2, PGF, PHACTR1, PHACTR4, PHB2, PHLDB2, PHOX2B, PIK3C2A, PIK3C2B, PIK3C2G,
PIK3CA, PIK3CB, PIK3CD, PIK3CG, PIK3R3, PIKFYVE, PINK1, PIP5K1A, PIP5K1C, PIP5KL1, PITX2, PKN1, PKN2, PKN3, PLA2G1B, PLA2G7, PLAA, PLAT, PLAU, PLCB1, PLCB2, PLCG1, PLCG2, PLEC, PLEKHG3,
PLEKHG5, PLET1, PLG, PLK2, PLPP3, PLVAP, PLXNA1, PLXNA2, PLXNA3, PLXNA4, PLXNB1, PLXNB2, PLXNB3, PLXNC1, PLXND1, PML, PODN, PODXL, PODXL2, POMGNT2, POPDC1, POSTN, PPARD, PPARG, PPBP,
PPIA, PPIB, PPM1F, PPP1R9B, PPP2R3A, PPP3CA, PRAG1, PRCP, PREX1, PRICKLE1, PRKCA, PRKCD, PRKCE, PRKCI, PRKCQ, PRKD1, PRKD2, PRKG1, PRKX, PRNP, PROX1, PRR5L, PRSS3, PRSS37, PRSS3P2,
PRTN3, PSG2, PTEN, PTGER4, PTGS2, PTK2, PTK2B, PTK6, PTK7, PTN, PTP4A1, PTP4A3, PTPN1, PTPN23, PTPRB, PTPRC, PTPRF, PTPRG, PTPRJ, PTPRK, PTPRM, PTPRO, PTPRR, PTPRT, PTPRU,
PXN, PYCARD, RAB11A, RAB13, RAB1A, RAB25, RAB40B, RAB40C, RAC1, RAC2, RAC3, RACK1, RADIL, RAP2A, RAP2B, RAP2C, RAPGEF2, RARRES2, RASGEF1A, RBBP4, RBBP7, RCC2, RECK, RELN, RET,
RFFL, RGCC, RHBDF1, RHOA, RHOB, RHOC, RHOD, RHOF, RHOG, RHOJ, RICTOR, RIGI, RIN2, RIN3, RIPK3, RIPOR1, RIPOR2, RNF20, RNF41, RNF7, RNH1, ROBO1, ROBO4, ROCK1, ROCK2,
ROR2, RPS19, RRAS, RREB1, RTN4, RUFY3, S100A11, S100A12, S100A14, S100A2, S100A7, S100A7A, S100A7L2, S100A8, S100A9, S100P, S1PR1, SAA1, SACK1D, SACK1H, SAP130, SAP30, SAP30L, SASH1, SBDS,
SCAI, SCARB1, SCG2, SCRIB, SCYL3, SDC4, SDCBP, SDCCAG8, SELE, SELL, SELP, SELPLG, SEMA3A, SEMA3B, SEMA3C, SEMA3D, SEMA3E, SEMA3F, SEMA3G, SEMA4A, SEMA4B, SEMA4C, SEMA4D, SEMA4F, SEMA4G,
SEMA5A, SEMA5B, SEMA6A, SEMA6B, SEMA6C, SEMA6D, SEMA7A, SEPTIN14, SEPTIN4, SERPINB1, SERPINE1, SERPINE2, SERPINF1, SFRP1, SFRP2, SH3BP1, SH3KBP1, SH3RF1, SH3RF2, SHH, SHROOM2, SHTN1, SIN3A, SIN3B, SINHCAF,
SIRPA, SIRT1, SIX1, SIX2, SIX3, SLAMF8, SLC12A2, SLC8B1, SLC9A1, SLIT2, SLK, SLURP1, SMAD2, SMAD3, SMAD4, SMAD7, SMIM22, SMO, SMOC2, SMURF2, SNAI1, SNAI2, SOCS7, SOD2, SORL1,
SOS1, SOX1, SOX10, SOX18, SOX8, SOX9, SP1, SP100, SPAG9, SPARC, SPATA13, SPDL1, SPEF1, SPHK1, SPI1, SPN, SPNS2, SPOCK1, SPRED1, SPRY2, SRC, SRCIN1, SRF, SRGAP1, SRGAP2,
SRGAP2B, SRGAP2C, SRGAP3, SRP54, SRPX2, SSH1, SST, ST3GAL4, STAP1, STARD13, STAT3, STAT5A, STC1, STK10, STK24, STK26, STK39, STK4, STX4, SUDS3, SULF1, SUN1, SUN2, SVBP, SWAP70,
SYDE1, SYDE2, SYK, SYNE2, SYNJ2BP, SYNPO2, TAC1, TACR1, TACSTD2, TAFA4, TAOK2, TBC1D24, TBCCD1, TBX1, TBX21, TBX5, TBXA2R, TCAF1, TCAF2, TCP11L2, TEK, TERT, TESK1, TET1, TGFB1,
TGFB2, TGFBR1, TGFBR3, TGFBR3L, THBS1, THBS4, THY1, TIAM1, TIMP1, TIRAP, TJP1, TMEFF2, TMEM102, TMEM18, TMEM196, TMEM201, TMIGD1, TMIGD3, TMSB10, TMSB15A, TMSB15B, TMSB15C, TMSB4X, TMSB4Y, TNC,
TNF, TNFAIP1, TNFAIP6, TNFRSF11A, TNFRSF14, TNFRSF18, TNFSF11, TNFSF12, TNFSF18, TNN, TNR, TNS1, TOR1A, TP53INP1, TPM1, TRADD, TREM1, TREM2, TRIB1, TRIM32, TRIM46, TRIP6, TRPM2, TRPM4, TRPV4,
TSPO, TTBK2, TUBA1A, TUBB2A, TUBB2B, TUBGCP2, TWIST1, TWIST2, TYRO3, UBE2I, ULK4, UMOD, USP17L2, USP33, USP45, USP9X, USP9Y, VANGL2, VASH1, VAV1, VAV2, VAV3, VCAM1, VCAN, VCL,
VEGFA, VEGFB, VEGFC, VEGFD, VIL1, VRK1, VSIR, VTN, WASHC1, WASL, WDR1, WDR62, WNK1, WNT4, WNT5A, WNT5B, WNT7A, WWC1, WWC2, WWC3, XBP1, XCL1, XCL2, XCR1, XG,
YES1, YTHDF3, ZAP70, ZC3H12A, ZEB2, ZG16B, ZMIZ1, ZMYND8, ZNF268, ZNF304, ZNF580, ZNF609, ZNF703, ZP3

Set: GOBP_CELL_MIGRATION
cell migration
Exact source: GO:0016477
